# MP_DECREASED_CAUDAL_VERTEBRAE_NUMBER

Organism: Mus musculus
Source: MSigDB 2026.2.Mm, Mammalian Phenotype Ontology

reduced number of the bony segments of the tail or tail remnant

Members (31):
Zbtb16, Pex3, Wls, Dusp4, Rpl24, Noto, Wnt3a, Axin1, Sfn, Fgfr1, Gt(ROSA)26Sor, Ndc1, Gdf11, Lfng, Dll3, Wnt5a, Nrarp, Sp8, Rpl38, Fgf3, Rps7, Acan, Tacc3, Zic3, Mta1,
Zmynd8, Brd7, Dact1, Pcsk5, T, Twsg1

Exact source: MP:0001539
